Organism: Mus musculus
Source: CellMarker 2.0
Tissue: Bone marrow
Condition: Melanoma

Marker genes (1):
- Slamf6 (SLAM family member 6): reported as Ly108; experiment (PMID 33123174)

Cell type: CD8+ T Progenitor cell, Bone marrow, Melanoma
Papers: Helpless Priming Sends CD8+ T Cells on the Road to Exhaustion. Frontiers in immunology 2020 (PMID 33123174)
